Myod1 (myogenic differentiation 1) (part 2 of 4)
Mus musculus, TFLink, small- and large-scale evidence

Targets, continued:
Rsbn1l, Mindy4, Mtfp1, Fam241a, Gm5901, Ttll10, Ssr3, Myo19, Mfng, Usp28, Tmem147, Ier2, Necab3, Ksr2, Arrdc4, Gxylt1, Thap1, Polq, Foxn2, Prnp, Polr2e, Trp73, Steap2, Fam53a, Ndufaf7,
Fcgbp, Rpl3, Hsf4, Park7, Stard9, Got1l1, Rarres2, Ccdc59, Fam171a2, Ankrd23, Lrrc2, Fgf21, Epn2, Ctsw, Terb1, Oc90, Them4, Samm50, Ip6k1, Ndufb9, Tmem115, Astl, Parp12, Uqcr11, Tmbim4,
Kifap3, Evi2a, Lman2l, Dpys, Abi1, Nupr2, Shisa5, D030025P21Rik, Larp4b, Trappc13, Ssx2ip, Usp13, Gnl3l, Iqck, Wwc2, Ergic2, Brms1l, Pgap3, Ap4e1, Pgf, Snx12, Arhgap32, Snta1, Itgb2l, Spaca9,
Nrm, Klk12, Iqgap1, Pcx, Bmp1, Nherf1, Dnaja3, Ubash3a, Mapk15, Rhoa, Zfp786, Bin3, Bag2, Txndc15, Cggbp1, C1qtnf2, Ogfr, C2cd4c, Kdm5a, Tox2, Fsd1, Dgcr6, Camk2a, Cpe, Myadm,
Nts, Cd164l2, Syne2, Mettl23, Myl6b, Rps6ka5, Chac2, Rasgef1c, Rap1gap, Efemp2, Drc11, Slc38a10, Ctrc, Hnrnpab, Slc1a5, St6galnac3, Trpm5, Slc24a4, Zfp335, Bloc1s3, Trim36, Chchd5, Tmem209, Ldlrad2, Shpk,
Dact3, Napepld, Mtdh, Cebpd, Gpr3, D3Ertd751e, Armh1, Gkn1, Zfp521, Adgrv1, Bckdk, Snx18, Ccdc97, Coa6, Hykk, Cops2, Ptprm, Cldn4, Blzf1, Ckap5, Lpcat3, Lef1, Zbtb11, Rac1, Krtap10-34,
Fpgs, Or4c35, Zfp933, Dcaf13, Trappc3, Tmem179b, Zfp608, Cox15, Rpl17, Cbln2, Rpp38, Shd, Cldn12, Tbc1d20, Hltf, Mrpl47, Plpp2, Irf9, Trim9, Sik2, Rab3ip, Gpd1, Gm20532, Egln2, Dlx3,
Cpm, Tfap2c, Pde7b, Tdrd5, Myh6, L3mbtl2, Rabepk, Zbtb17, Cyp1b1, Sft2d1, Syngr1, Vcam1, Pogk, Prim2, Adh4, Ltbp1, Dnmt3a, Sdf2, Coq10a, Scn2a, Tfg, Calhm4, Cab39l, Pafah1b3, Ccdc32,
Rab8b, Cables1, Zfx, Nuak2, Ghdc, Tmem243, Tmem233, Ash2l, Plag1, Colgalt1, Tdrkh, Npr2, Slc38a6, Hhatl, Alg11, Immp2l, Zfp362, Timm17b, Klhl18, Nlgn2, Ttc8, Btd, Lbr, Slc41a2, Amer3,
Ankar, Cfap144, Kmt5b, Acyp1, Gtf2a1, Birc2, Tcerg1, Tuba3a, Aifm1, Nphp3, Ripk2, Matcap1, Efna1, Dexi, Depp1, Patl1, Dcp2, Nnt, Gosr1, Nsmf, Shmt2, Pomk, Pbld2, Osbpl6, Btbd10,
Mrpl18, Tsen34, Zfp112, Naa10, Arfip2, Trim37, Elac2, Rab1a, Aldh3a2, Mrpl58, Dnpep, Dtx3l, Cetn4, Pgam2, Tmtc4, Pole3, Zpld2, Zfp821, Lgr5, Pkd2l2, Spats2, Nrf1, Hinfp, Cutc, Clcf1,
Fitm1, Slc35d2, Ube2g1, Gm973, Pclo, Pla2g12a, Zmiz1, Vps26c, Plch1, Ndufb5, Htr7, Rab13, Thbs1, Isoc1, Tdg, Lemd3, Nupr1, Fhip1b, Rpl27a, Ttc22, Map3k6, Srrm3, Fkbpl, Tcn2, Nqo2,
Smo, Eml1, Tbl1xr1, Pole, Calhm3, Mroh1, Rbbp5, Tmem247, Map2k4, Tial1, Hmga2, Anapc15, Lyrm4, Ankrd13a, Brd4, Tmem229b, Pmm1, U2af1l4, Lrp1, Pcyox1, Ptprf, Hnrnpc, Ift140, Plaat1, 1700019A02Rik,
Adra1b, Tmtc1, Lims2, Cmah, Pip4k2a, Sipa1l1, Eif4h, Elf5, Srsf4, Ppil6, Scaf8, Sel1l2, Styk1, Zc3hav1l, Letm2, Actn3, Golga2, Osbpl11, Rbm4b, Gm20715, Serpina3g, Rtraf, Hnrnpll, Myd88, Zbtb48,
Zfp28, Txnrd1, Oxsm, Gprasp1, Twsg1, Slc25a23, Tgm6, Klk10, Hipk3, Mapkapk5, Rnf208, Hist1h2ap, Capzb, Vamp5, Lypd6b, Taf1c, Zfp599, Git2, Camsap3, Ltn1, Acvr1, Triap1, Ttll6, Hoatz, Lamtor5,
Dld, Nfat5, Dlgap3, Zbtb20, Fndc11, Arl5a, Dsg2, Mrpl17, Exosc7, Wdr12, Zfat, Aqp11, Sh3rf1, Dolpp1, Fbxo24, Enoph1, Bicd2, Igfbpl1, Mdc1, Zhx1, Tnfrsf18, Hilpda, Zfp36l2, Tbc1d5, Aloxe3,
Ptcd3, Pam16, Pcm1, Arl14ep, Pex14, Eef1akmt3, Vps33b, Adora2b, Gm10800, Mpped1, Bcl7a, Traf3ip3, Sh3bp1, Trim50, Spdya, Rbm4, Smim41, Hacd1, Xkrx, Trim7, Ccnjl, Ssu72, Tmem270, Ranbp17, Ehmt1,
Mark3, Kif9, Rpl13a, Rpap3, Slc4a1ap, Pstk, Polrmt, Spc24, Chac1, Glis2, Vta1, Dctn6, Xtbd1, Tmem131l, Meis2, Cdk5r2, Atp23, Ier3ip1, Zbtb9, Atp11b, Psmb6, Eipr1, Rad51, Fbrsl1, Thsd4,
Tiprl, Clgn, Sall2, Fbxl21, Mrpl10, Pgm5, P4htm, Gsta3, Vav2, Ints5, Gpr153, Col27a1, Fcer1g, Mettl21e, Piezo2, Tnfsf8, Ncf4, Boll, Dbt, Arhgap33, Dstyk, Sigmar1, Pik3ip1, Acot12, Adgrf2,
Pf4, Zmynd11, Ankrd37, Cep55, Efcab5, Brd2, Ipo4, Dars1, Xirp2, Atic, Adam10, Syt1, Nt5e, Dnajc24, Rhbdd2, Ckap2, Jsrp1, Dzank1, Rap1gap2, Cnot1, Cep162, Cnot6, Efna3, Eif4enif1, Tubgcp4,
Ano7, Ism2, Mex3d, Lrrc58, Dcaf7, Zkscan17, Osgin2, Zfp954, Pcbp1, Dner, Ak2, Srfbp1, Lnpep, Traf3, Pnma2, Arc, Lin54, Gmcl1, Nup43, Ide, Etv3, Sh2b1, Il16, Ccndbp1, Aldoc,
Lcn5, Tbc1d1, Nanp, Hrh1, Ptges, Cops3, Mpi, Rictor, Ttll1, Cnih4, Carf, Ppp2r5c, Armcx1, Sod1, Utp4, Mcm6, Trim17, Borcs8, Itga6, Dux, Fcho2, Zfp236, Ptp4a3, Snx13, Lmf2,
Eefsec, Plch2, Egr1, Gpam, Hoxb13, Pcsk7, Tcea3, Ctns, Pdgfb, Ptprs, Gan, Psmc3ip, Wdr74, Traf2, Fcsk, Galnt17, Nsun3, Slc35e3, H1f1, Lnx1, Gpr156, Plscr2, Zfp644, Ift122, Sertad3,
Gm20518, Sfmbt1, Coxfa4l3, Slc35e2, Jade1, Gm10719, Snx15, Asphd2, Oxsr1, Garnl3, Acvr2a, Csmd1, Gnat1, Capn3, Adora1, Pkn2, Btbd1, Cavin1, Sdf4, Rpl39, Scfd2, Scrt2, Rnd1, Dera, Rfx3,
Egfl7, Crct1, Rai14, Tbk1, Dse, Ephb2, Heatr3, App, Ca5a, Rbm44, Frmd3, Il20rb, Spice1, Rnf187, Slitrk5, Fam20c, Ppp1r10, Klhdc8b, Scnm1, Pkd2, Emc4, Cstad, Man1b1, Sptan1, Clk3,
Rhbdf2, Drc11l, Pcdh17, Fcho1, Cchcr1, Wfdc18, Tsc1, Mtmr7, Grb7, Mypop, Mgarp, Pcsk4, Tfrc, Ptp4a2, Krt18, Fam171a1, Map3k4, Ube2k, S1pr2, Gpalpp1, Ctbs, Rad51b, Nrg1, Irf2bp2, Serpinc1,
Cbfb, Coq7, Atg9a, Spata6l, Drg1, Mast1, Gna15, Qtrt2, Jade3, Mrfap1, Rbm38, Cdhr5, Spag9, 1700020L13Rik, H2ax, Psmc4, Map3k1, Fbxw4, Jph1, Lhfpl6, Abtb1, Mcm10, Rrm2b, C1qtnf4, Fzd1,
Gls, Susd4, Tex30, Phkg1, Dnai4, Mccc1, Cstf2t, Asb3, Sec11a, Meis1, Oser1, Pid1, Spag8, Furin, Cox17, Cacna1i, Nfasc, Gse1, Ica1l, Rasl10a, Ddx21, Ttc9, Ak9, Lipt1, Mdh1b,
Paics, Mthfd1l, Lamb2, Get3, Cherp, Pgrmc1, Rgs17, Dlg2, Vmn1r4, Zc3h11a, Rad54b, Ube2w, Ttll2, Rbsn, Nfya, Cyp20a1, Map1lc3a, Dlgap1, Ahdc1, Rundc3a, Bmf, Arhgap45, Wdr17, Haus3, Birc6,
Zfp667, Lrrc1, Rfx8, Gtf3a, Mrpl35, Cald1, Ldlrad3, Gnptg, Mcc, Smarcc1, Eps8l2, Psmg3, Btbd9, Zfp868, Utp6, Cgnl1, Anapc10, Ankrd22, Tmem107, Scrt1, Orai2, E030030I06Rik, Mib2, Scd1, Tm6sf2,
Ccsap, Ebf1, Fam185a, Mpdz, Lpcat2, Gpr4, Ppm1e, Apobec3, Gabpb1, Nle1, Zcchc9, Tkt, Smim7, Hjv, Ankhd1, Cenpt, Dok2, Rpia, Gm20458, Dnajb9, Tceanc2, Fmc1, Zc3h6, Ptpn7, Ube2h,
Brd10, Cfap410, Pacrg, Arhgap11a, Sema4d, Brme1, Toe1, Pigz, Ficd, Rflnb, Adss2, Krtap14, St3gal5, Pcp4, Psmd10, Eapp, Ercc6l, Fuca2, Cacng2, Farsa, Ap3d1, Myl12b, Slco1a6, Aifm3, Stra6,
Masp1, Zfp748, Scg3, Telo2, Ago1, Awat2, Kcna6, Unc79, Cfap298, Hspa12b, Appbp2, Ehbp1, Batf2, Lrrc23, Tnnc2, Speg, Shroom3, Fbxo25, Pigm, Slc39a11, Mtap, Gm10549, Kctd12, Acd, Krt71,
Rnf214, Simc1, Siah1a, Tcf21, Cyp46a1, Katnb1, Tmcc2, Ybx3, Adgra3, Atp2b1, Fndc10, Prdm16, Rhoh, Usp27x, Dennd3, Gfra4, Cers1, Gon7, Map3k2, Atf7ip, Espn, Adgrg6, Kdg4, Cnep1r1, L3mbtl3,
Galnt6, Pcbp3, Btf3, Bmper, Lrtm2, Mdp1, Ankra2, Tmem168, Pi4k2b, Cstf2, Pelp1, Atf1, Ccz1, Apod, Drc4, Ctu2, Lrrc32, Gm10308, Znrf2, Sptlc2, Klk9, Golga1, Rsl24d1, Zfp3, Polr2l,
Ube2v2, Pik3r3, Setd7, Nkain4, Ppm1n, Cyb561d1, Gm20521, Efna4, Pcdh7, Rsph6a, Nalf2, Polr2h, Slc6a12, Kansl1, Slc7a14, Smim1, Hapln1, Ginm1, Zim1, Lage3, Zfp41, Smc1a, Epcam, Cavin3, Klf11,
E2f5, Taar7f, Tmem9, Atp1b3, Poll, Plcg1, Borcs6, Sack1b, Tsnaxip1, Proser1, Gmppb, Pls1, Ephb3, Nosip, Gsdma, Slc22a4, Gpr39, Zfp566, Zfp12, Slc20a2, Inpp4b, Nek3, Zfp706, Gm3468, Ramp1,
Nscme3l, Cadm2, Inpp4a, Apol9a, Or9k2, Banp, Mrpl28, Rapgef6, Rpl22, Saxo6, Fgfr3, Ndfip1, Hpf1, Maskbp3, Myl2, Nrk, Wdfy3, Bpi, Lrriq3, Ears2, Nr2f6, Csnk2b, Mbtps2, C2cd4b, Vat1,
Gprasp2, Taf1d, Trak2, Nxf7, Rab21, Rps26, Setd3, Etv6, Lactb, Vrk3, Tnpo1, Lsm7, Akap5, Fbxl14, Or56a42, Hnrnpl, Abca5, Cdc5l, Troap, Fam234a, Dmrt3, Ngf, Zfp420, Tm7sf2, Radil,
Ankrd44, Gm7324, Cdc20, Lsm14b, Gm4779, Gtf2ird1, Tpd52l1, Supt16, Paxip1, Sack1d, Fam131a, Eif4a2, Sh2b2, Rhbdl1, Elf2, Ntaq1, Rgs4, Abcc8, Kcnn4, Slc7a15, 8030441M13Rik, Tsr1, Gm20695, Mprip, Serpine2,
Fam32a, Bcor, Mrgbp, Barx2, Rbak, Nol6, Idua, Steap3, Zfp54, Gm10642, Atxn3, Gm10447, Mapt, Fndc4, Zc3h12a, Tet2, 2200002D01Rik, Ogn, Nckap1, Spata3, Dusp15, Exd1, Med12l, Smad1, Lnpk,
Abcc10, Cnot3, Mapk11, Gm27029, Akr1e1, Tmem156, Insig2, Otof, Pate11, Plcxd2, Matk, Eno1, Rab44, Mmp16, Elovl7, Cyfip2, Tnn, Mall, Spred1, Ywhaz, Nuak1, Zw10, Eef1akmt1, Gabra2, Kalrn,
Dolk, Hap1, Rgs2, Sema4b, Oma1, Nsun5, H60b, Pigx, Eif2ak4, Inpp5e, Frmd6, Nudt12, Arhgef6, Ptpn12, Cd248, Phka2, Pdcd6ip, Gsk3b, Ypel2, Fastkd3, Pin4, Kbtbd13, Cntn1, Cd27, Mpnd,
Traf4, Snf8, Esam, Rasgef1a, Foxo4, Irs1, Pabpn1, Siah1b, Col24a1, Sacs, Pef1, Mrrf, Tnrc18, Zbtb1, Vps51, Cox7a1, Wdr90, 2010315B03Rik, Cep85l, Disp2, Tns1, Setd1b, Cep290, Lrrc28, Gsto1,
Pmaip1, Dnajb5, Htr5b, Nek1, Flot2, Eftud2, Lhb, Rcan3, Cbarp, Armc5, Igf1, Pi4ka, Mrpl40, Creb3l3, Eea1, Psmd11, Sct, Mettl25b, Pcyt1b, Natd1, B4galnt4, Vcf1, Setdb2, Crocc, Fam78a,
Gpr35, Etfdh, Hcfc1, Bms1, Notum, Fbxo22, Jmjd8, Pard3b, Mitd1, Sidt2, Zfp946, Caskin1, Ptrhd1, Tmem245, Banf1, Fkbp1a, Usp29, Hsd17b14, Mab21l3, Lax1, Zfp385b, Adam11, Esr2, Kat6a, Akap11,
Tgif2, Plgrkt, Trio, Tango6, Rgs11, Gm43517, Epb41l4b, Nrbf2, Gnaz, Porcn, Nup214, Slc27a4, Mphosph10, Emc3, Fastkd2, Nedd4, Dusp5, Ythdf3, Sobp, Spsb2, Cog6, Zdhhc4, Rnpep, Krt7, Rnf144b,
Hey2, Tnfrsf11a, Rcl1, Tmem126b, Ivns1abp, Bora, Pex5, Il12a, Pola2, Fbxo31, Top6bl, Mfsd1, Ino80, Hyou1, Ism1, Mbd2, Ube2j2, Pgp, Plxdc1, Hycc2, H2ac20, Dennd6a, Fam111a, Qng1, Gne,
Pdcd5, Snx14, Timm10b, Opn1sw, Ntrk2, Pet100, Atrx, Cemip, Padi6, Ano6, Ucp2, Mcm4, Chd6, Rpp14, Sacm1l, Ccdc83, Klhl24, Olfml2b, Shisa2, Rsu1, Rab11fip1, Bfar, Rnf145, Tpd52, Mrpl51,
Pde9a, Cybc1, Meig1, Mc5r, Socs7, Cndp2, Mgat4f, Satb2, Or4d2, Sbk2, Hsd17b1, Efr3a, Sp2, Rae1, Tet3, Cnksr1, Or9s14, Sphk1, Dcdc2c, Ifnar1, Gmeb2, C1qtnf3, Rps29, Ldah, Sdhaf2,
Emilin1, Pacs1, Ca4, Pdhb, Jag2, Zfp975, Prpf39, Prorsd1, Secisbp2, Tbata, Ebf4, Gde1, Col18a1, Npat, Robo1, Runx3, Pik3c3, Homez, Fstl1, Grk2, Stt3a, Igfals, Mical2, Them6, Rmnd1,
Synpo2, Lima1, Plg, Sharpin, Cert1, Naa11, Selenoo, Gm2a, Zbtb3, Mtss2, Ep400, Rundc1, Gpr132, Prr33, Ctnna3, Rbms2, Hace1, Tceal1, Fam98a, Naa40, Serinc4, Tpm1, Ydjc, Pcmt1, Prkacb,
Galr3, Igsf10, Frrs1l, Tmem114, Golga4, Svip, Stx1a, Pdia4, Prss42, Ctsl, Dclre1a, Klhdc10, Lrrc17, Riok1, Psph, Stag2, Gcc1, Bcl6, Lrfn1, Stk36, Rpl35, Lrp4, Bpnt1, Or10aa1, Nsa2,
Atpaf2, Sh3kbp1, Dnhd1, Or12d14-ps1, Dnaaf11, Tmem260, Zfp341, Golga3, Ssc5d, Rsph9, Ttyh1, Stxbp6, Pes1, Timm29, Fyttd1, Fam50a, Wasf1, Nav1, Clcn1, Nsun7, Pacrgl, Pdcd2l, Trim26, Atp5if1, Ctsk,
Inafm2, Rps25, Ttc41, Dmpk, Polr3e, Lrrc8b, Galnt9, Spry1, Zfp882, Tbx5, Tmem167, Nek9, Sdha, Dnase1l3, Pwwp3b, Stk32a, Gulo, Zfp422, Gtpbp8, Olfml2a, St8sia4, 4930553M12Rik, Abcf1, Sec61a1, Pole2,
Pxk, Tbpl1, Adamtsl4, Ttyh2, Tnfrsf22, Dna2, Deaf1, Unc13a, Oaz2, Polr2c, Plscr4, Ier5l, Wdr47, Nsd3, Lrrn2, Ugt8a, Mllt1, Rnpepl1, Usf3, S100a4, Nbr1, Gm11175, Wdr44, Zfp830, Zfp280c,
Appl2, Prr12, Pelo, Qars1, Tmem184a, Ptpn6, Prss40, Acin1, Rps6ka1, Lipe, Bpnt2, Ppt2, Coq5, Angel2, Catsper2, Zc3h15, Whamm, Snapc4, Atg5, Usp35, Oplah, Pigt, Ndufa9, Gapvd1, G6pc3,
Oprd1, Trmt1, Phc3, Tm9sf1, Mtx2, Ckap4, Ace, Mcm8, Mt1, Cyb5r1, Adra1a, Cdkl2, Cebpa, Dbf4, Or52p1, Atf7, Ubc, Morc1, Mrps28, Rttn, Uri1, Slc38a12, Slc38a3, Pcdh19, Zfp568,
Cdc42ep1, Lgals12, Adam2, Cbx4, Gipr, Arid3a, Pnliprp1, Praf2, Tfcp2l1, Cela3b, Laptm5, Tradd, Spata6, Helq, Itga11, Ak8, Thsd7a, Plcxd1, Mss51, Oxld1, Agr2, Nedd1, Crnkl1, Sap30bp, Ano10,
A530016L24Rik, Lacc1, Dido1, Ncstn, Mcur1, Tle6, Tmx4, Gm29427, Ly6e, Erbb3, Fbxl3, Lmod2, A930002H24Rik, Zdhhc23, Ubiad1, Ehmt2, Fstl5, Arhgap42, Rab12, Gfm1, Dhrs7, Use1, Ocln, Rasa2, Ndor1,
Nyap2, Cuedc2, Usp16, Ctnna2, Fto, Bod1l, Tnfaip3, Vax1, Angpt1, Homer1, Pdia5, Tnc, Spaca7, Sfr1, D930048N14Rik, Txndc12, Hoxa2, Adra1d, Tiparp, Rsf1, Spa17, Pakap, Gsdme, Rbm5, Rasl12,
Timm21, Efcab14, Olfm1, Hmgxb4, Ubl7, Il23a, Zfp708, Insm1, Tbc1d10b, Strada, Rhof, Usp3, Gpr37l1, Sdr16c6, Hnrnpu, Izumo4, AU040320, Gm10306, Atp6v1g1, Rhov, Lpcat1, Map4, Znrd2, Sh3rf2, Kdelr3,
Zfp607b, Abca14, Kcnb1, B3gat2, Ctsd, Fbxw9, Top1, Cfap184, Gzmm, Bmpr2, Mapk4, Picalm, Hspb6, Aunip, Atp6v0b, Il4i1, Atp5pf, Mustn1, Ube2v1, Dnaaf4, Pum2, Csnk1d, G0s2, Per2, Hoga1,
Atp5po, Gm17617, D930020B18Rik, Hmgn2, Vps53, Mtus2, Mycl, Tdrd9, Bod1, Pdap1, Kctd10, Gspt1, Impa2, Slc33a1, Mlycd, Traf6, Rdh5, Sesn2, Aagab, Rhpn1, Mrps35, Col16a1, Mpzl3, Morf4l1, Doc2g,
Notch1, Tmem120b, Hoxb3, Plppr4, Arhgap8, Cbx7, Zfp141, Mitf, Zfp7, 6430550D23Rik, Hira, Rad9b, Pi16, Pik3r6, Plekha5, Dusp13, Hsd17b7, Dpm2, Anapc1, Eme2, Trp53rkb, Dph7, Mymk, Ttc1, Ubtd2,
Arhgap35, Zfp984, Desi2, Amt, Zfp354b, Cdk1, Rpl34, Npc1, Bzw1, Ush1g, Aplf, Psmb11, Dpf3, Igf2bp3, Dnajc10, Pex11b, Nqo1, Pus3, Zfp579, Aanat, Dusp3, Zfp953, Hoxd1, Edc4, Ric3,
Fxyd3, Gcnt7, Ptpa, Ncs1, Tbcel, Abtb2, Txndc16, Sf3b4, Amz2, Dmap1, Sprtn, Rabep2, Entrep2, Swt1, Prpsap2, Cyb5a, Etfa, Saxo5, Abcd4, Vopp1, Aldh16a1, Bltp3b, Nme1, Slc25a10, Nr5a2,
Gpr146, Nif3l1, Apoo, Gtf2h1, Kpna4, Cd160, Pknox1, D6Ertd527e, Slc60a2a, Tmem59, Papola, Thoc6, Malt1, Fzd8, Chchd4, Rhoq, Fen1, Ptbp1, Pot1a, Smg9, Slc25a33, Mvb12a, Evi2b, Dennd5a, Ahnak2,
Alox12b, Ift46, Zfp770, Siae, Adh1, Rnf19b, Slc22a8, Hoxb6, Ss18, Faim, Tmem63a, Il21r, Zc3h13, Rrn3, Eif2b3, Cnnm2, Taf15, Zbtb21, Slc6a1, Lctl, Alg5, Anln, Npy, Arg2, Tal1,
Adgrl3, Tex14, Pgm2, H2-T23, Rpa3, Serpina6, En1, Mtrr, Pus1, Dao, Urb1, Lsm5, Clk2, Atg7, Atpsckmt, Adck1, Zyg11a, Mxd3, Col1a2, Cox19, Rbm47, Wdr46, Or10d1c, Zcchc17, Nxn,
Gamt, Gpr62, Commd10, Entpd1, Ndrg4, Casp8ap2, Lbx1, Bsdc1, Uqcc1, Scap, Tmem39b, Slc35h1, Cpsf2, Hoxc10, Sgms1, Naa80, Zhx3, Adgrl1, Tmed2, Duox2, Tmed5, Aldh1a3, Pvr, Ccdc179, Gm9945,
Tbx4, Phactr3, Gpr143, Sde2, Nbeal2, Prkrip1, Nufip2, Ssc4d, Smim12, Dpy19l3, Foxn3, Coq9, Rbm25, Erp29, Srpk3, Baz1b, Grk5, Ercc8, Wtap, Nhs, Alg6, Gm8113, Rnf8, Foxo6, Six2,
Pwp1, Rpp40, Nup133, Ptk2b, Senp1, Naglu, Gm16253, Ca14, Scgn, Nacad, Zfp174, Nfyb, Usp18, Vps13d, Scube2, Mycbp2, Dedd, Acad12, Tasor, Snx11, Foxj3, Tube1, Cwc25, Atp5mk, Mccc2,
Kat2a, Stk3, Shld2, Coro1a, Alg14, Fbxo30, Lbhd2, A330070K13Rik, Sun1, Cdip1, Gtpbp2, Saxo2, Pou6f1, Cnpy3, Kcnc4, Plekha4, Slc26a11, Cnpy1, Wfs1, Rgs10, Adcyap1r1, Ttpal, 4930518I15Rik, Ramp2, 4933402J07Rik,
Hfm1, Osmr, Prkcb, Ube2e3, Gramd2b, Ndufs8, Zfp619, Micall2, Ppp1r13l, Pttg1ip, Dram2, Man1c1, Ufm1, Cfap73, Snx2, Lypla1, Psme2, Tbc1d16, Slc22a15, Ube2a, 9430015G10Rik, Det1, Ccdc158, Ivd, Cnp,
Cenpv, Csnk1a1, Zbtb4, Zfp995, Cdkal1, Atp5mj, Ppef2, Rab11fip5, Alkbh6, Drgx, Galnt15, Angpt4, Fam162a, Slc25a46, Calm1, Elp5, Shkbp1, Ntan1, Slc31a1, Mrpl38, Dcp1a, Gm9758, Cdkn1b, Tceal8, Rbm39,
Ankub1, Zfp970, Bcl3, Fzd4, Phospho1, Dock4, Gipc1, Gpr85, Avil, Smarcal1, Ppp1r14c, Efnb1, Idnk, Pcdhga7, Tor1aip2, Stx18, Insrr, Abcb9, Oaz1, Atg2b, Ark2c, Tecr, Rab10, Adam23, Pcmtd1,
Myzap, Ptgis, Rassf3, Rrm2, Rell2, Atp6v0e, Kmt2e, Safb2, Smpd5, Oxct2a, Rnf213, Pitpnm1, Senp7, Zfp266, Adgre5, Nt5c3b, Lat, Xpo1, Ttc3, Senp3, Cacng1, Ccdc25, Pde6d, Dync1i2, Anapc5,
Rnf181, Myo1h, Baz1a, Dppa1, Inhca, Mettl14, Thoc1, Mrm2, Rplp2, Dkkl1, Rdh7, Zfp329, Pld2, Grip2, Xrcc3, Dnajc17, Trpv5, Gpr19, Btg2, Spag5, Nr2c2, Nsmce4a, Pygm, Kcnc3, Ndfip2,
Akr1b10, Cnot6l, Vipas39, Hhipl1, Fam187a, Nudt3, Gjb1, Zfp146, Usp53, Ms4a4c, Drc5, Fbxl17, Pros1, Cx3cl1, Bpgm, Dtx3, Tuba8, Dohh, Fam228b, Fam120b, Eloa, Cdkn2c, Flvcr2, Cass4, Etv4,
Tmem181a, Tbc1d32, Fcf1, Inpp5d, Pcsk5, Rpl12, Clic3, Prex2, Erh, Or6e1, Gng2, Prc1, Tmx1, Rpl7a, Grin2a, Dis3, Mrpl30, Map3k10, Dkc1, Hs6st2, Echdc3, Fus, Col5a1, Sox11, Spmap2l,
Megf10, Zkscan3, Paip2, Rab3gap1, Daglb, H2-Q10, Ube2m, Nenf, Fam174c, Neb, Cpxm1, Esyt2, Pfkfb1, Ccdc127, Araf, Cep112, Capn1, Fbln1, Stab1, Pmp22, Cox6b2, Rims4, Limch1, Dnah6, A430033K04Rik,
Mpp2, Chp1, Lime1, Slc7a6, Rcbtb1, Sgcg, Ferry3, Rab28, Nucb1, Sptb, Desi1, Dgat1, Fscn2, Afp, Sec14l1, Paqr7, Zfp985, Gm4791, Echs1, Cd2ap, Ppfia1, Rapgef4, Asic5, Ttc27, Rpl11,
Slc25a17, Fras1, Lcn8, Ikzf3, Ugdh, Urb2, Htra3, Syt4, Lars2, Or9g19, Ndrg1, Ascc2, Rps6ka4, Kifc3, Pltp, Akap4, Large2, Vit, Bax, Dusp12, Pbx4, Brpf3, Edem3, Inava, Abcb10,
Grip1, Hsd17b13, Rps6ka2, Or13e8, Cyp27a1, Zfp799, Krtcap2, Sult6b1, Bean1, H2az1, Entr1, Ifrd1, Plek2, Acsl3, Rgl1, Gnb2, Mx1, Cyp4f13, Tnks, Prkd2, Sik3, Tubb6, Nectin2, Gm10718, Srp9,
Sec16b, Arhgdib, Rcn1, Dffa, Tmigd3, Dennd2a, Glis1, Htr3a, Lpin3, Tet1, Rmdn2, Surf6, Six4, Fam219b, Enkd1, Irs2, B9d2, Snx3, Cmip, Gjb6, Rprm, Mepce, Insl6, Reep4, Pla2g15,
Alg8, Mafa, Tmem205, Lsm14a, Trpm3, Noc3l, Unc45b, Cfd, Prn, Smim14, Crls1, Npcd, Dusp6, Fam53c, Krt13, Anks3, Kdm4d, Flii, Ccnd3, Alkbh8, Dhx32, Smyd1, Ppp6c, Numa1, Camk2g,
Gpr137, Ralgapa2, Adamts17, Aurka, Clip2, Zmynd12, Cpa4, Tspan2, Prkaca, Mpv17l, Slc6a17, Svop, Arl6ip5, Tspyl1, Hopx, Zranb3, Prkx, Eid2, Galnt4, Cnppd1, Tmem268, Limd1, Gucy1a1, Col6a5, Acbd3,
Msrb1, Atraid, Fmo5, Zfp532, Chd2, Sae1, Chn2, Gm2174, Lrrc27, Cmtm6, Zfpm2, Bmi1, Apcs, Fam72a, Gskip, Ccdc57, Zfp867, Optc, Ftl1, Cln8, Mtrex, Crebbp, Hs1bp3, Prdm10, Enah,
Elfn1, Uimc1, Tm7sf3, Sdhd, Aatf, Kif21b, Cdh1, Rb1cc1, Bex6, B4galt3, Nfe2l2, Gm20517, Utp25, Plin5, Zc3h8, Cth, Ttc13, Parpbp, Tmbim6, P2rx1, Sema3f, Copb1, Sppl2a, Krtap2-22, Rraga,
Tmem132a, Retsat, Tmem271rt, Epb41, Smyd2, Rtca, Slc9a5, Hsd11b1, Eif4e, Zfp58, Parp10, Sox17, Btbd6, Hhex, Stk40, Tmem121b, Golt1b, Cmtm3, Grsf1, Hps4, Fxyd7, 2700049A03Rik, Mcph1, Shprh, Rtbdn,
Smad6, Dgkd, Kif5c, Gba2, Prkg1, Parp16, Gask1b, Wfdc15b, Tkfc, Wbp4, Reep6, Otud4, Emilin2, Rpgrip1, Otud3, Gsdmd, Rprd1b, Ppp2cb, Fhl1, Cenpl, Serpinb6a, Smarcb1, Opa1, Mrps24, Hoxc6,
Taf1, Zfp593, Map3k8, Rcor3, Susd6, Pdzd7, Ltk, Hps3, Abhd18, Gm3625, Pacsin3, Rnf31, Stk33, Cfap100, Espl1, Pdzk1ip1, Bub3, Dlg1, Thap12, Nebl, Tfpi2, Gpatch11, Camkk2, Lysmd1, Dtna,
Sh3bgrl2, Tent2, Mettl24, Rrp12, Zdhhc18, Aknad1, Tma16, Mzf1, Kdm3a, Tmem167b, Psmd12, Sinhcaf, Dzip1, Ensa, Galnt12, Pi4kb, Vma21, Hsp90ab1, Nasp, Sec63, Lox, Bik, Uqcrfs1, Jkamp, Ccdc34,
Gtf3c1, Rpp30, Hdhd3, Me2, Pnpla2, Ankrd1, Cops5, H4c1, Kcna1, Arl6, Tlnrd1, Lmln, Zbtb47, Pdgfra, Prr9, Adgrg1, Magt1, Nedd4l, Ppp6r1, BC048507, Kiaa0100, Nid2, Pbld1, Eci2, Atxn2,
Hirip3, Prdm9, Slc17a5, Cd244a, Tmem258, Tgds, Tmem94, Wnt7a, Rgcc, Msh2, Zbbx, Sycp2, Mpzl1, Wnt5a, Ntn5, Gck, Pdlim1, Kcng3, Alpl, Zfp426, Zfp661, Catsperg2, Pgm1, Shb, Dock3,
Fancd2, Pcdhgb7, Slc10a6, Mical3, Zdhhc21, Spint1, Vstm5, Ppp1r37, Rpl35a, Crb3, Zfp709, Nrg2, Cpn1, Cidea, Cdk16, Lrp8, Cpsf3, Syce2, Akr1a1, Tent4a, Aebp2, Zfp638, Kcnk12, Galnt14, Vti1b,
Ppm1d, Ilkap, Arsg, Tle5, Jph2, Fmn2, Eeig2, Arfrp1, Slc27a2, Gcgr, Or8b9, Sit1, Mcee, Spaca6, Ubap1l, Tctn1, Trmt10b, Idh3a, Galnt10, Ifi27, Ccdc171, Srsf2, Zfp282, Ugp2, Sema3e,
Rbis, Sc5d, Med13, Uchl5, Pex10, Slc66a2, Nudcd2, Leg1, Kmt5a, Hsf2bp, Msn, Czib, Dynll2, Kcnh2, Epc2, Arhgap22, Prdx5, Tmem231, Bloc1s6, Igkv3-7, Snap23, Zswim4, Cnr1, Col7a1, Nr2f1,
D630044L22Rik, Uhmk1, Ccl25, Knstrn, Mterf4, Cdk5rap3, S100a10, Slc23a3, Prr14, Mogs, Magohb, Zfp248, Trim39, Plekho2, Trappc4, Crhr2, Stambpl1, Eif3c, Cux2, Cym, Hecw2, Itgb7, Ehhadh, Poglut3, Gng7,
Gm16181, Hs3st6, Pdcl3, Mctp1, Il15ra, Ndufb10, Psmb5, Shfl, Upf3a, Rasa3, Pknox2, Dhrs3, Letm1, Mmaa, Hpn, Frg2f1, Alpk2, Tmem119, Rsad2, Mapda, Mtx1, Vangl1, Spaar, Sh3bp2, Samd13,
Pan2, Dnajb11, Exoc5, Unc45a, Shisal1, Gli2, Crk, Mkrn3, Dagla, Ecrg4, Gpr108, 1700122O11Rik, Ffar1, Cytip, Selenop, Bak1, Lyset, Tmem39a, Capns1, Rbpjl, Ccdc9, Kirrel2, Chtf8, Gsto2, Mrpl55,
Rbm22, Card14, Usp14, 4930519P11Rik, Usf2, Tor1b, Igh, Zfp260, Clspn, Exoc6b, Cct5, Hnrnpa2b1, Mx2, Galt, Fam3c, Oas1d, Tex9, Sardh, Tanc1, Rap2a, Bivm, Gnb3, Mboat7, Ca11, B3gnt9,
Gbp8, Iqgap3, Dnajc2, Gm26920, Cripto, Zfp91, Ipo5, Cab39, Gm9776, Pml, St8sia2, Siral2, Bzw2, Ddx52, Dcun1d4, Gm10267, Adamts9, Npas2, Faxc, Zfp398, Cklf, Sfxn3, Tph1, Pvalb, Gng10,
Pax7, Ybx1, Col22a1, Nck2, Mast3, Vps37a, Ky, Slc35f5, Rnft1, Spata31d1b, Chsy3, Myo18b, Gm28557, Nol12, Zfp689, Patz1, Tra2a, Mtfr1l, Hoxc5, Gpr176, Grem2, Dhx8, Kcnh1, Cdca3, Ric8a,
Sox9, Itga9, Cela3a, Bola2, Gm42791, Ffar3, Calcr, Zfp128, Prl3b1, Mrps14, Ier5, Entpd7, Rbm18, Abcg2, Nbn, Ccnj, Cpeb4, Ldhb, Sema6d, Muc4, Ift74, Elac1, Npy6r, Dynlrb1, Psmd1,
Ifitm3, Cdc34b, Tectb, Rps11, Igsf8, Psen1, Gm5627, Itpkc, Abhd3, Cfap206, Mfsd12, Arrb2, Pgam5, Zfp235, Hddc3, Gmppa, Fat4, Mrpl1, Slc7a5, Tmem198b, Ublcp1, Gtf2f1, Rnf7, Mrps2, Rdh11,
Zfp385a, Slc75a1, Prr13, Eral1, Gimap9, Rab31, Srsf11, Arsk, Nudt19, Slc25a12, Ost4, Slc15a3, Lypd6, Mrps23, Mak16, Fnbp1, Stx7, Phyhd1, Gm5148, Cars1, Cbr2, Dcc, Ccny, Trir, Cd84,
Ubxn7, Cpsf6, Fgf9, Eif4ebp1, Zfp157, Zdhhc17, Derpc, Maea, Ogdh, Prkar2b, Elf1, Cep72, Yeats2, Ndufc2, Exo5, Prkg2, Eid2b, Rnase1, Mtmr10, Polr3a, Mrpl32, Rassf6, Gm9936, Trbj2-1, Mdga1,
Tmem182, Ercc6, Zfp518b, Cox7a2l, A030005K14Rik, Vps50, Fbxo10, 4931422A03Rik, Slc9a3, Hspe1, Arsa, Dnaaf3, Mief2, Hp1bp3, Tex261, Gsx1, Kif18a, Pigs, Rab5if, Fbxo33, Plekhm2, Dnmt1, Kcnj2, Tas2r114, Plxnc1,
Prmt3, Prpf8, Fgfr2, Rgs9bp, Rnasek, Syn3, Ankrd40, Herpud1, Incenp, Agfg1, Trav3-3, Kdm5b, Pdcd6, Pkd1, Slc35b4, Col26a1, Mrpl2, Dynlt3, Serinc5, Otop1, Phf12, Alkbh1, Cadps2, Hapln4, Cpt2,
Mbp, Glra3, Mtfr2, Cracr2a, Psme4, Gm6133, Decr2, Pcolce2, Tirap, Zdhhc5, Lgi4, Eng, Rps6kc1, Naga, Commd7, Pld3, Atxn7, Dmac1, Ptgr3, Caly, Il7r, Smco4, Lgr6, Ybey, Fbln7,
Ms4a4d, Agpat1, Cltb, Ache, Hoxa3, Cacfd1, Socs3, Clic4, Zfp563, Hmmr, Atg3, Col9a1, Bcl6b, Lrrk1, Suv39h1, Psen2, Vkorc1, Prune2, Zfp36l1, Dstn, Pgpep1, Fbxo3, Npas1, Chd3, Mettl9,
Skil, Smpd2, Prkcsh, Chtop, Gmpr, Runx1t1, Ddx46, Nsun6, Atxn7l2, Bnip3, Nop58, Hoxc4, Zpr1, Lrfn4, Sgk3, Iba57, Myh7b, Pnn, Rps8, Sptlc1, Polr3c, Cebpg, Cstb, Fibcd1, Stxbp5l,
Cntnap4, Sec14l4, Cldn9, Afg3l2, Bcan, H1f3, Pou2af3, Lefty1, Hmga1, Bola3, Tada2b, Ece1, Ano4, Bpifb4, Smim10l1, Stk24, Gna11, Eif2b2, Osbpl3, Grk4, Nek6, Fam187b, Slc22a5, Sod2, Chrnb2,
Stk10, Nagk, Adamts5, Ppp2r2c, Dnm2, Tmem44, Ankrd27, Tmem191, Slc60a2b, Supt5, Nup210l, Gm21981, Spesp1, Kdm7a, Rcor1, Or5k1b, Ddhd2, Ier3, Bet1l, Slc25a42, Peak1, Copa, Amph, Tmem184b, Ubn1,
Tpp2, Cox5b, Txnl4b, Ggta1, Vwc2l, Rhbdd1, Npr3, Uaca, Gpr137c, Ift38, Ap3m2, Or8h6, Rbck1, Ccng2, Zfp940, Fasl, Zfp275, Unk, Hpca, Arid4a, Polr1d, Vwa2, Acacb, Rorb, Smim22,
Prdx1, Rtn4ip1, Hoxd3, Mia2, Zfp839, Capn15, Cxxc4, Lta4h, Tmem129, Tmem144, Nol3, Vps39, G2e3, Prpf18, Nap1l4, Supt4a, Flrt2, Nkd1, Ddx18, Hgh1, Dhtkd1, Dnase1l1, Tmem185a, Irf7, Ak1,
Igf2bp1, Mok, Cep350, Ap1ar, Ndufaf5, Vgll2, Gpi1, Apob, Krt40, Nmt2, Ift57, Il3ra, Cnga1, Emb, Adgra2, Mamdc4, Xndc1, Dhcr7, Zc3hav1, Capza2, Tfpt, Cmtm8, Myorg, Prickle4, Zfp36,
Ncoa6, Pkn1, Specc1, Pnp, Tgfb1, Apol10b, Mms22l, Inip, Esyt3, Tmem121, Mapk14, Lgals8, Lhpp, Rerg, Mark1, Atxn1, Gm38303, Slc45a4, Taok1, Zfp960, Vcp, Dhx58, Acly, Baz2a, Has2,
Atl3, Snw1, Stxbp3, Raf1, Eif1ax, Usp47, Afg3l1, Mlf1, Pcdhgc4, Krt42, Ptgs1, Pick1, Casq2, Ddx27, Mrps16, Wipf3, Ppfia4, Actrt3, Nmrk2, Gfpt1, Herc4, Bbs5, Cercam, Cyba, Gm17409,
Tmem131, Cad, Denr, Taf10, Nmu, Med1, Cmpk1, Gpaa1, Snrnp200, Gorab, Adra2b, Ptprc, Barhl1, Gnpda2, Fem1a, Chst2, Ctdspl2, Asb15, Cog1, Pde3b, Chst15, Cntfr, Zc3h10, Gtpbp1, Malsu1,
Ripply3, Armcx2, Scn3b, Zfp553, Cdc42ep2, Trappc1, Tmem240, Smim19, Ppp1r1a, Pxylp1, Neu1, Hspb9, Aldh2, Ubp1, Ccdc47, Dcps, Tle2, Commd9, Pla2g2c, Fbxo34, Cimip2b, Spdye4c, Fbxo7, Dnlz, Lyz2,
St7, Frzb, Fzr1, Sfpq, Ngp, Slc43a3, Pmpca, Rhd, Acad8, G6pdx, Ccdc38, Ndufaf1, Mcpt8, Rigi, Samd4, Txnip, Tmem35b, Foxred2, Hexim2, Dnajc3, Cwc22, Blm, Gpr135, Pdzk1, Ctnnb1,
Mesd, Ergic1, Atp6v1b2, Pah, Kazald1, U2surp, Ppp4r3b, Defb30, Zfp474, Svbp, Jag1, Zhx2, Myh2, Ddx50, Atp6v1d, Styx, Marchf3, Trappc9, Caprin1, Ncln, M6pr, Krtap10-29, Prima1, Mttp, Dis3l,
Madd, Aaas, Mt3, Slc17a6, Grwd1, Zfp46, Vmn1r189, Adamts2, Mthfsl, Wdr31, Slpi, Sec24d, Dhfr, Grcc10, Rbm12b2, Prm2, Srp19, Zfp414, Eri3, Mmp14, Mylk4, Has3, Bcl2l13, Rnf183, Ccdc15,
Nars2, Dele1, Zmat2, Cul4a, Blcap, Ttll9, Bsg, Rxrb, Spint2, Tysnd1, Prkar1a, Rbm12, Nbea, Per1, Aip, Wdr37, Gm9918, Stx8, Rab39a, Dmbx1, Pkp2, 1700018B08Rik, Igkv14-126, Rasal3, Nkx3-2,
Nlk, Mfsd2b, Cbl, Lama5, Pnkp, Tbc1d10c, Tefm, Trpc4, Ist1, Ppp1ca, Ppp4r2, Gbp4, Ccnf, Klf4, Zrsr2-ps1, Myo15a, Ttc9b, Pgrmc2, Synpr, Grhl1, Gatd3a, Tpmt, Ccdc196, Vip, Trbv31,
Tbc1d9, Gm26965, Xrcc1, Supt3, Mthfsd, Igkv11-125, Tasor2, Foxc1, Klhl17, Phospho2, Fam120c, Acss3, Serping1, Kctd21, Mtus1, Bach2, Siva1, Ralgapb, Ddrgk1, Stmn4, Zscan29, Tbc1d8b, Terf1, Ubr3, Ccdc157,
Tbc1d7, Nagpa, Areg, Cdca5, Adgb, Brwd1, Nhlrc2, Ttll8, Zfp988, Lsr, Ccdc80, Eif4g1, Cdx4, Gm10840, Rpp25, Ldb1, Tmod2, Eif3m, Pnpla7, Parvg, Tex13b, Fhip1a, Pcgf1, Mpc1, Flywch2,
Dcdc2a, Ly96, Ankrd26, Misp, Dlec1, Tcp1, Tssc4, Pdp2, Chst3, Lrrc57, Zfp511, Kcnd2, H1f8, Prss46, Csrnp3, Ahctf1, Pabpc4l, Ndufa7, Paip1, Shoc2, D5Ertd579e, Fgfr1, Sdk1, Slc35b2, Cops7a,
Klhl20, Ube2q1, Mtg1, Rnf227, Mrpl15, Msh6, Lamtor2, Htra2, Stap2, Plpp3, Hipk1, Hectd4, Tmem50b, Acvr2b, Gmfb, Calml3, Pla1a, Dap3, Hcfc1r1, Me3, Ncor2, Pars2, Dnajc6, Gjb2, Ddx19b,
Prdx4, Zbp1, Pdlim4, Wnt7b, Niban3, Ttf1, Mrpl48, Pcca, Shcbp1, Septin4, Alg12, Itfg2, Cenpu, 8030474K03Rik, Cyp2u1, Prpf38a, Prrg3, Ubfd1, Gca, Prkn, Prm1, Ccdc174, Hspg2, Slc5a6, Gemin4,
Mroh2a, Elmo3, Cxcl11, Ralgps2, Maf1, Or12d13, Zfp524, Nipsnap1, Noct, Rgs9, Papss1, Ebna1bp2, Gm49342, Tbc1d22b, Med17, Prkab1, Ccs, Jakmip2, Draxin, Vps29, Scd4, Stau2, Dgkq, Bcl2l15, Rprd1a,
Penk, Odr4, Fam222b, Mfap2, Cox4i1, Stra6l, Tomm34, Ufc1, Ints9, Fabp6, Orai1, Ascc1, Taf12, Prf1, Dip2a, Tsc22d4, Phldb2, Zbtb22, Fgf18, Zfp598, Tyrobp, Gins1, Lsm8, Tedc1, Fancm,
Prdm15, Lgals4, Zbtb16, Prss34, Pspc1, Dph6, Zfp93, Nanos2, Gphn, Qtman, Dppa5a, Wfikkn2, Gdf6, Gab2, Zfp1006, Rps3, Bbs1, Tctn3, Nae1, Taf6l, Cfl1, Helb, Rara, Ndufa10, Mtln
